ZNF705B (zinc finger protein 705B)
Homo sapiens, ChEA3 tissue library, skin

Content: genes co-expressed with the factor in samples of this tissue

Co-expressed genes (300):
CTD-2343P13.1, ANKRD20A10P, HMGB3P5, CTB-95D12.1, PHOX2B, DDX4, BMI1P1, AL022344.2, RP11-273P3.1, GARIN3P1, TRIM49D1, VN1R110P, ADGRG4, RP11-213G2.5, MED6P1, RP11-287F9.1, EIF5P2, HNRNPH3P1, MTCO2P21, RP3-474G15.1, RPL6P8, SMIM21, HTN3, RPL23AP56, RP11-1267H10.4,
SLC5A4P1, OR10AF1P, RP11-399D15.1, TRIM49C, KRTAP19-4, AC016561.1, RP11-231I13.2, RP11-715F3.1, CTD-2356P16.6, RFKP2, OR6C7P, TLK1P1, RP11-474C8.5, OR4A48P, TRIM60P15, PACRGL, RP11-25D10.1, OR5H4P, RP11-338N12.1, SSMEM1, AC113618.2, RP11-241F15.3, VN1R79P, RP13-157F18.2, LRTM3,
MTND4P18, SNAP91, RP11-478B9.2, RP11-471G13.5, RPS26P5, GABRR3, MTND4P31, GRAMD4P3, OR4A14P, NEFMP1, RP13-238N7.2, KCNE4, OTC, XXYAC-YM21GA2.1, RP11-421H10.2, AP002962.1, TBC1D32, RP11-395A23.1, RPL17P49, PNPT1P2, KRTAP13-6P, TOPAZ1, CYLC2, TEX47, TERF1P3,
HTN1, UGT2B29P, RP11-342F21.1, TRIM53BP, RP11-526A4.1, SLC7A13, NPM1P10, RIMS2, RP3-399J4.4, RP11-22C8.1, LARP1BP2, RP11-305A4.5, RP5-837O21.2, TRIM22, RP11-424I3.1, RP11-10F11.3, ZSCAN30, SPP2, TMEM212, TNMD, OR6C71P, AC073143.1, PGBD4P5, RP6-43L17.1, GTF2IP2,
ZDHHC15, PPATP2, OR10R1P, SLC10A5P1, RP1-107N3.2, STARD8, RPL12P22, NXNL2, RP11-68D16.2, RP11-496D1.2, FMO11P, RP4-552O12.1, GRAMD4P7, KCNV1, CTD-3020H12.3, FMR1NB, ASB4, AC013470.6, AC073072.6, SEC63P2, TRIM60P16, BNIP3P31, SGO1P2, VN1R8P, BCO2,
NF1P9, OR2A2, CTC-394G3.2, LINC03043, OR4C16, MTCYBP12, LARP1BP3, RP3-521E19.3, RP11-231E6.3, OR4A18P, ANKRD36BP2, RP11-375N15.1, RP11-234B24.5, RP4-566D2.1, TBC1D8B, WFDC11, MTND5P9, SCD5, CTD-2517O10.5, RP11-950K24.2, MTCO3P39, MTCO3P45, RP11-104D21.2, RPL21P108, RP11-359P18.7,
OR4G3P, RP11-493E3.1, AC007204.3, NOP56P2, OR11A1, SRRM1P2, RP6-43L17.2, RP11-738O11.9, RP11-108N13.1, KATNBL1P1, RP1-107N3.1, YIPF7, SPAM1, CXorf66, RPL23AP31, MTCO3P4, VN1R11P, RPS4XP5, TUBBP11, RP11-225N10.3, GTF3AP6, MTND6P16, AC019185.3, RP11-769N22.2, HAUS6P2,
RPL7AP61, ASTN2, XXBAC-BPG13B8.11, RP11-163O19.16, REXO1L1P, RP11-728D14.6, NEDD4, ZPBP, MTND2P33, CTC-311G1.1, PAICSP7, OTOR, MTND5P33, RP11-79C23.1, MTND5P17, RP11-323C15.1, RP11-707M1.1, TRAPPC3L, WDR95P, RP11-107P7.2, CSMD3, AC008565.1, RP11-162I7.2, MTCYBP13, MAGEB4,
LRRC72, RP11-453O22.1, IQCF3, RP1-60G11.1, BTBD7P2, OR52E7P, LDHAL6CP, XKR3, SOD2, HNRNPA3P13, CENPUP1, AC012497.2, AGGF1P10, MTND5P31, OR5BB1P, RP11-56P9.4, RP11-430C1.2, AC019178.3, RP1-232L22__A.1, TERF1P2, TRIM60P17, ATP5F1AP10, RP11-542E6.3, TRIM49B, MTND6P5,
C18orf63, MTATP6P18, XRCC2, RP11-963H1.1, UQCRBP3, RP11-84O12.3, OR6C65, TDRD15, SPZ1, HNRNPRP2, AC112220.2, OR2AF1P, NLRP9, RP11-46P12.1, RP11-87O11.1, DEFB108C, SULT1B1, POU4F2, CIR1P3, IZUMO3, OR5M4P, RP11-618M23.1, KCNU1, TMEM182, NF1P2,
MTCO3P10, MTATP6P30, RPL17P12, DPPA3P2, OR6C76, DUXAP4, ASB17, GPN3P1, RP11-453D21.1, MTND6P12, CMB9-14B22.1, RPS6P21, AC016908.1, CTD-2011G17.1, SERPINA7, CTD-2026D23.1, CCDC122, RP11-749H20.3, RP11-1217F2.22, RFC5P1, LL22NC03-88E1.17, CCDC34P1, RP11-261B23.2, SEMG2, RP3-428A13.1,
RP11-472F14.4, ARHGAP15, AGGF1P9, OR12D3, CALCB, BX682235.1, CYLC1, OR9A1P, OR10J7P, TRIM53AP, SRRM1P3, RP11-3D23.1, RPS6P23, RP11-579O24.1, AC009091.1, MTND6P17, WDR87, ZNF840P, TRIM49, BCAS2P3, RP11-363G10.3, RP11-23F23.3, RP13-140E4.1, SLFN12L, CCDC169
